PMC1934395__F2
Homo sapiens, Harmonizome dataset PFOCR Pathway Figure Associations 2023

Combined Effects of Thrombosis Pathway Gene Variants Predict Cardiovascular Events (Pathway Figure Optical Character Recognition, )

Study: PMC1934395
Link: https://pfocr.wikipathways.org/figures/PMC1934395__F2.html
Set type: pathway

Genes (7):
- ICAM1 (intercellular adhesion molecule 1)
- APC (APC regulator of Wnt signaling pathway)
- PROC (protein C, inactivator of coagulation factors Va and VIIIa)
- TG (thyroglobulin)
- F5 (coagulation factor V)
- THBD (thrombomodulin)
- CRP (C-reactive protein)
